transmitter-gated monoatomic ion channel activity involved in regulation of postsynaptic membrane potential
Macaca mulatta, Gene Ontology annotations

Any transmitter-gated ion channel activity that is involved in regulation of postsynaptic membrane potential.

Identifier: GO:1904315
Parent terms: is a transmitter-gated monoatomic ion channel activity
Child terms with annotated genes: acetylcholine-gated monoatomic cation-selective channel activity (17)
Aspect: molecular function
Evidence codes: EXP inferred from experiment; IBA biological aspect of ancestor; IDA direct assay; IEA electronic annotation

Genes annotated directly (3):
- GABRA1 (gamma-aminobutyric acid type A receptor subunit alpha1): enables, IEA; IBA
- GABRA2 (gamma-aminobutyric acid type A receptor subunit alpha2): enables, IEA; IBA
- GRIK1 (glutamate ionotropic receptor kainate type subunit 1): enables, EXP (occurs in glutamatergic synapse; occurs in retina) PMID:24872565; IDA (occurs in glutamatergic synapse; occurs in retina) PMID:24872565; IBA

Genes annotated directly: enables, IBA (13):
- GRIN2B (glutamate ionotropic receptor NMDA type subunit 2B)
- GABRG1 (gamma-aminobutyric acid type A receptor subunit gamma1)
- GRIK3 (glutamate ionotropic receptor kainate type subunit 3)
- GRIN3B (glutamate ionotropic receptor NMDA type subunit 3B)
- GABRE (gamma-aminobutyric acid type A receptor subunit epsilon)
- GABRA4 (gamma-aminobutyric acid type A receptor subunit alpha4)
- GRIK4 (glutamate ionotropic receptor kainate type subunit 4)
- GRIA2 (glutamate ionotropic receptor AMPA type subunit 2)
- GABRA5 (gamma-aminobutyric acid type A receptor subunit alpha5)
- GRIA4 (glutamate ionotropic receptor AMPA type subunit 4)
- GRIA3 (glutamate ionotropic receptor AMPA type subunit 3)
- GRIN2D (glutamate ionotropic receptor NMDA type subunit 2D)
- GRIN2A (glutamate ionotropic receptor NMDA type subunit 2A)

Genes annotated directly: enables, IEA (10):
- GABRB3 (gamma-aminobutyric acid type A receptor subunit beta3)
- CHRNE (cholinergic receptor nicotinic epsilon subunit)
- CHRND (cholinergic receptor nicotinic delta subunit)
- GLRB (glycine receptor beta)
- GLRA2 (glycine receptor alpha 2)
- CHRNB1 (cholinergic receptor nicotinic beta 1 subunit)
- CHRNA1 (cholinergic receptor nicotinic alpha 1 subunit)
- GABRB2 (gamma-aminobutyric acid type A receptor subunit beta2)
- GABRD (gamma-aminobutyric acid type A receptor subunit delta)
- GLRA1 (glycine receptor alpha 1)

Genes annotated directly: enables, IBA; IEA (10):
GABRA3, GABRA6, GABRG2, GABRG3, GRID1, GRID2, GRIK2, GRIK5, GRIN2C, GRIN3A

Further genes annotated to more specific terms (13):
- CHRNA10 (cholinergic receptor nicotinic alpha 10 subunit)
- CHRNA2 (cholinergic receptor nicotinic alpha 2 subunit)
- CHRNA3 (cholinergic receptor nicotinic alpha 3 subunit)
- CHRNA4 (cholinergic receptor nicotinic alpha 4 subunit)
- CHRNA5 (cholinergic receptor nicotinic alpha 5 subunit)
- CHRNA6 (cholinergic receptor nicotinic alpha 6 subunit)
- CHRNA7 (cholinergic receptor nicotinic alpha 7 subunit)
- CHRNA9 (cholinergic receptor nicotinic alpha 9 subunit)
- CHRNB2 (cholinergic receptor nicotinic beta 2 subunit)
- CHRNB3 (cholinergic receptor nicotinic beta 3 subunit)
- CHRNB4 (cholinergic receptor nicotinic beta 4 subunit)
- CHRNG (cholinergic receptor nicotinic gamma subunit)
- LOC719678
